Organism: Bos taurus
Source: Gene Ontology annotations
Aspect: molecular function
Evidence codes: IEA electronic annotation; ISS sequence or structural similarity

Genes annotated directly (4):
- RPL23A (ribosomal protein L23a): enables, ISS
- AKT1 (AKT serine/threonine kinase 1): enables, IEA
- ARMH4 (armadillo like helical domain containing 4): enables, ISS
- NCKAP1L (NCK associated protein 1 like): enables, IEA

GO term: TORC2 complex binding
Binding to a TORC2 complex.
Identifier: GO:1904841
Synonyms: rapamycin and nutrient-insensitive TOR complex binding; TOR complex 2 binding; TORC 2 complex binding; TORC2 binding
Parent terms: is a protein-containing complex binding
